# Nucleoplasm (subcellular location) (part 1 of 2)

Organism: Homo sapiens
Source: Human Protein Atlas

Genes (6282):
A1CF, AAAS, AAMDC, AASS, AATF, ABCA13, ABCA3, ABCA5, ABCA6, ABCA8, ABCB11, ABCB4, ABCB6, ABCB8, ABCC5, ABCC6, ABCC9, ABCG2, ABHD12B, ABHD14B, ABHD15, ABHD16B, ABHD2, ABHD3, ABHD4,
ABHD5, ABHD6, ABHD8, ABI2, ABITRAM, ABL1, ABLIM2, ABLIM3, ABR, ABRACL, ABTB2, ABTB3, AC005726.1, AC007325.2, AC132217.2, ACADS, ACADVL, ACAP3, ACAT2, ACBD4, ACBD6, ACIN1, ACKR2, ACLY, ACOD1,
ACOT12, ACOT9, ACP1, ACRBP, ACSF2, ACSL5, ACSS2, ACTL10, ACTL6A, ACTR8, ACTRT3, ACYP1, ACYP2, ADAM23, ADAMTS17, ADAR, ADARB1, ADARB2, ADAT1, ADAT2, ADAT3, ADCK1, ADCY3, ADCY4, ADCY5,
ADCY8, ADD1, ADD2, ADGRD1, ADGRG5, ADH1A, ADH1B, ADH1C, ADH4, ADI1, ADIRF, ADISSP, ADK, ADNP, ADPRH, ADPRM, ADPRS, ADRA1A, ADRM1, AEBP1, AEBP2, AEN, AFDN, AFF1, AFF3,
AFF4, AFG2B, AGAP2, AGL, AGO3, AGTPBP1, AHCTF1, AHCYL2, AHDC1, AHR, AHRR, AIM2, AIRIM, AJUBA, AK9, AKAP8, AKIP1, AKIRIN1, AKIRIN2, AKNA, AKR1A1, AKR1B1, AKR1C2, AKR1C3, AKR1C4,
AKR1D1, AKR1E2, AKT1, AKT2, AKT3, ALAS1, ALDH1A3, ALDH3A1, ALDH8A1, ALDOC, ALG14, ALG8, ALKBH1, ALKBH2, ALKBH3, ALKBH5, ALKBH6, ALKBH8, ALMS1, ALOX5, ALPK3, ALX1, ALX4, ALYREF, AMBN,
AMD1, AMDHD1, AMER3, AMHR2, AMMECR1, AMMECR1L, AMOT, AMT, AMZ2, ANAPC10, ANAPC11, ANAPC15, ANAPC2, ANAPC5, ANAPC7, ANGEL1, ANGEL2, ANGPTL4, ANGPTL8, ANKAR, ANKDD1A, ANKFN1, ANKLE1, ANKMY1, ANKMY2,
ANKRA2, ANKRD1, ANKRD10, ANKRD11, ANKRD12, ANKRD17, ANKRD20A1, ANKRD22, ANKRD23, ANKRD29, ANKRD30B, ANKRD31, ANKRD34B, ANKRD35, ANKRD36, ANKRD36B, ANKRD36C, ANKRD37, ANKRD39, ANKRD42, ANKRD49, ANKRD50, ANKRD52, ANKRD54, ANKRD55,
ANKRD61, ANKRD62, ANKRD65, ANKRD7, ANKS1A, ANKS1B, ANKS3, ANKS4B, ANKZF1, ANLN, ANO1, ANO2, ANP32A, ANP32B, ANP32D, ANP32E, ANXA1, ANXA10, ANXA11, ANXA13, ANXA2R, AP2A2, AP3B1, AP3B2, AP5B1,
AP5S1, AP5Z1, APAF1, APEX1, APEX2, APIP, APLF, APLP1, APOBEC2, APOBEC3A, APOBEC3B, APOBEC3F, APOBEC3G, APOBEC3H, APOC3, APOL6, APOLD1, APPBP2, APRT, APTX, AQP7, AQP7B, AQR, ARAP1, ARB2A,
ARFGEF1, ARFIP1, ARFIP2, ARGLU1, ARHGAP10, ARHGAP22, ARHGAP23, ARHGAP25, ARHGAP27, ARHGAP28, ARHGAP29, ARHGAP32, ARHGAP36, ARHGAP39, ARHGAP40, ARHGEF10, ARHGEF11, ARHGEF12, ARHGEF26, ARHGEF33, ARHGEF38, ARHGEF5, ARID1A, ARID1B, ARID2,
ARID3A, ARID3B, ARID4A, ARID4B, ARID5A, ARID5B, ARIH1, ARIH2, ARK2C, ARK2N, ARL14EP, ARL17A, ARL17B, ARL2, ARL2BP, ARL3, ARL4A, ARL6, ARL6IP4, ARMC2, ARMC5, ARMC8, ARMCX1, ARMCX2, ARMCX3,
ARMCX4, ARMCX5-GPRASP2, ARMCX6, ARNT, ARNT2, ARPC2, ARPC3, ARRB1, ARRB2, ARRDC2, ARSK, ASAP3, ASB1, ASB13, ASB2, ASB7, ASCC1, ASCC2, ASCL1, ASF1A, ASF1B, ASH1L, ASH2L, ASIC3, ASPDH,
ASPN, ASPSCR1, ASRGL1, ASS1, ASTN2, ASXL1, ASXL2, ASZ1, ATAD2, ATAD2B, ATAD5, ATE1, ATF1, ATF2, ATF3, ATF4, ATF5, ATF6, ATF6B, ATF7, ATF7-NPFF, ATF7IP, ATG10, ATG12, ATG13,
ATG16L2, ATG2A, ATG4B, ATG4C, ATG4D, ATG7, ATM, ATN1, ATOH1, ATOH7, ATOH8, ATOSA, ATOSB, ATOX1, ATP10D, ATP13A5, ATP2A2, ATP2B3, ATP6V1A, ATP6V1B1, ATP6V1C1, ATP6V1D, ATP6V1G1, ATP8A2, ATP8B1,
ATP8B4, ATPSCKMT, ATR, ATRIP, ATRNL1, ATXN1, ATXN1L, ATXN3, ATXN7, ATXN7L1, ATXN7L3B, AUP1, AURKA, AURKAIP1, AURKB, AUTS2, AVPI1, AXIN1, AXIN2, AZGP1, B4GALNT4, B9D1, BAALC, BABAM1, BACC1,
BACH1, BACH2, BAG1, BAG3, BAG5, BAG6, BAHD1, BANF1, BANK1, BANP, BAP1, BARD1, BARX1, BARX2, BATF, BATF3, BAZ1B, BAZ2B, BBIP1, BBOF1, BBS9, BBX, BCAT2, BCCIP, BCDIN3D,
BCKDHB, BCL10, BCL11A, BCL11B, BCL2L2, BCL2L2-PABPN1, BCL3, BCL6, BCL6B, BCL7A, BCL7B, BCL7C, BCL9, BCL9L, BCLAF3, BCOR, BCORL1, BCR, BDH1, BDP1, BEAN1, BEGAIN, BEND3, BEND4, BEND6,
BEND7, BET1L, BEX4, BHLHA15, BHLHE22, BHLHE41, BICDL1, BICRA, BICRAL, BIRC2, BIRC3, BIRC7, BIVM, BIVM-ERCC5, BKGD, BLK, BLM, BLMH, BLTP1, BLTP3A, BLTP3B, BLVRB, BLZF1, BMAL1, BMAL2,
BMERB1, BMI1, BMP2, BMP7, BMPR2, BMS1, BMX, BNC1, BOC, BOD1L1, BOLA2B, BOP1, BORA, BORCS8-MEF2B, BPGM, BPNT2, BPTF, BRAT1, BRCA1, BRCA2, BRCC3, BRD10, BRD2, BRD3, BRD3OS,
BRD4, BRD7, BRD8, BRD9, BRF1, BRI3BP, BRICD5, BRIP1, BRME1, BRMS1L, BROX, BRPF1, BRPF3, BRSK1, BRWD1, BRWD3, BSPRY, BTAF1, BTBD1, BTBD10, BTBD18, BTBD6, BTBD8, BTBD9, BTF3L4,
BTG1, BTG2, BTN3A3, BTRC, BUB1, BUB3, BUD13, BUD23, BUD31, BX664615.2, BYSL, C10orf62, C10orf71, C10orf90, C11orf21, C11orf24, C11orf58, C11orf68, C11orf71, C11orf96, C12orf60, C14orf39, C14orf93, C15orf40, C16orf46,
C17orf100, C17orf107, C18orf32, C18orf54, C19orf33, C19orf44, C19orf47, C19orf53, C19orf67, C19orf73, C1D, C1orf162, C1orf174, C1orf21, C1orf216, C1orf226, C1orf52, C1orf94, C1QTNF1, C1QTNF6, C1R, C1S, C20orf173, C21orf58, C22orf23,
C2CD2, C2CD3, C2CD4A, C2orf42, C2orf66, C2orf68, C2orf72, C2orf78, C2orf81, C3orf38, C5orf24, C6orf163, C6orf58, C7orf25, C8orf33, C8orf34, C8orf44-SGK3, C8orf48, C8orf58, C8orf74, C8orf76, C8orf82, C9orf152, C9orf153, C9orf40,
C9orf78, C9orf85, CA13, CABCOCO1, CABIN1, CABLES1, CABYR, CACFD1, CACHD1, CACNA1C, CACNA1G, CACNA1H, CACNA2D3, CACTIN, CACUL1, CACYBP, CADM4, CADPS2, CALHM2, CALML4, CALML6, CAMK1D, CAMK1G, CAMK2N2, CAMK4,
CAMKMT, CAMKV, CAMLG, CAMTA2, CAND1, CAP2, CAPG, CAPN12, CAPN13, CAPN15, CAPN5, CAPN8, CAPNS1, CAPRIN2, CAPS2, CAPSL, CAPZB, CARD8, CARM1, CARS2, CASD1, CASK, CASKIN1, CASP1, CASP14,
CASP3, CASP6, CASP7, CASQ1, CASZ1, CAVIN4, CBARP, CBFA2T3, CBFB, CBLB, CBLC, CBLN3, CBR1, CBR3, CBX1, CBX2, CBX3, CBX4, CBX5, CBX6, CBX7, CBX8, CBY1, CBY3, CC2D1B,
CC2D2B, CCAR1, CCAR2, CCDC102A, CCDC106, CCDC107, CCDC110, CCDC112, CCDC117, CCDC12, CCDC122, CCDC125, CCDC127, CCDC13, CCDC137, CCDC138, CCDC141, CCDC148, CCDC150, CCDC152, CCDC159, CCDC169, CCDC171, CCDC174, CCDC175,
CCDC18, CCDC183, CCDC188, CCDC198, CCDC25, CCDC27, CCDC28A, CCDC3, CCDC39, CCDC51, CCDC59, CCDC61, CCDC62, CCDC63, CCDC74A, CCDC74B, CCDC8, CCDC82, CCDC83, CCDC86, CCDC87, CCDC88A, CCDC88B, CCDC89, CCDC91,
CCDC92, CCDC97, CCDC9B, CCIN, CCKAR, CCM2L, CCNA1, CCNA2, CCNB3, CCNC, CCND1, CCND2, CCND3, CCNDBP1, CCNE1, CCNF, CCNG1, CCNG2, CCNH, CCNI, CCNI2, CCNK, CCNL1, CCNL2, CCNO,
CCNQ, CCNT1, CCNT2, CCNY, CCSER2, CCT4, CCT8, CD163L1, CD180, CD2, CD226, CD274, CD34, CD70, CD72, CD79B, CD83, CDA, CDADC1, CDC123, CDC14A, CDC14B, CDC20, CDC25A, CDC26,
CDC27, CDC34, CDC40, CDC42EP1, CDC42EP5, CDC45, CDC5L, CDC6, CDC7, CDC73, CDCA2, CDCA4, CDCA5, CDCA7, CDCA7L, CDCA8, CDCP1, CDH10, CDH17, CDH5, CDIN1, CDIP1, CDIPT, CDK1, CDK12,
CDK14, CDK15, CDK17, CDK19, CDK2, CDK20, CDK2AP1, CDK2AP2, CDK4, CDK5, CDK5R1, CDK5RAP1, CDK6, CDK7, CDK8, CDK9, CDKL1, CDKL2, CDKL3, CDKL5, CDKN1A, CDKN1B, CDKN1C, CDKN2A, CDKN2AIP,
CDKN2B, CDKN2C, CDKN2D, CDO1, CDPF1, CDR2, CDT1, CDX2, CDX4, CEACAM19, CEBPA, CEBPB, CEBPD, CEBPE, CEBPG, CEBPZ, CEBPZOS, CECR2, CELF1, CELF2, CELF3, CELF4, CELSR1, CEMP1, CENATAC,
CENPA, CENPB, CENPC, CENPF, CENPH, CENPI, CENPN, CENPO, CENPP, CENPQ, CENPT, CENPU, CENPV, CENPW, CEP112, CEP152, CEP162, CEP164, CEP19, CEP20, CEP350, CEP63, CEP68, CEP70, CEP76,
CERCAM, CERKL, CERS3, CERS4, CERT1, CETN1, CETN2, CFAP20, CFAP298, CFAP36, CFAP43, CFAP45, CFAP53, CFAP61, CFAP68, CFAP73, CFDP1, CFL2, CFLAR, CGAS, CGGBP1, CGRRF1, CHAF1A, CHAF1B, CHAMP1,
CHCHD1, CHCT1, CHD1, CHD1L, CHD2, CHD3, CHD4, CHD5, CHD6, CHD7, CHD8, CHD9, CHEK1, CHEK2, CHID1, CHLSN, CHM, CHML, CHMP1A, CHMP1B, CHMP2A, CHMP7, CHN2, CHP2, CHPF2,
CHRAC1, CHRM4, CHRNA2, CHST2, CHST7, CHTF18, CHUK, CIAO1, CIAO2A, CIAO2B, CIAPIN1, CIART, CIB1, CIB2, CIC, CIITA, CIMIP6, CIPC, CIRBP, CITED1, CITED2, CIZ1, CKS1B, CKS2, CLASRP,
CLBA1, CLCA2, CLCA4, CLDN2, CLDND1, CLDND2, CLEC16A, CLIC2, CLINT1, CLK1, CLK2, CLK3, CLNS1A, CLOCK, CLP1, CLPX, CLSPN, CLXN, CMIP, CMKLR2, CMPK1, CMPK2, CMSS1, CMTM1, CMTM3,
CMTM8, CMTR1, CNBP, CNDP2, CNGA1, CNGA4, CNOT10, CNOT11, CNOT2, CNOT7, CNTD1, CNTLN, CNTNAP1, CNTNAP5, COA4, COA6, COA7, COG3, COG5, COIL, COL28A1, COL2A1, COL9A3, COLGALT2, COMMD1,
COMMD10, COMMD3-BMI1, COMMD5, COMMD8, COMMD9, COPA, COPG1, COPRS, COPS3, COPS5, COPS6, COPS7A, COPS7B, COPS8, COPS9, COQ3, COQ7, CORO7-PAM16, COX15, COX6B2, CPA3, CPA4, CPA5, CPEB1, CPEB3,
CPEB4, CPED1, CPLANE2, CPNE1, CPNE2, CPNE3, CPNE4, CPSF1, CPSF2, CPSF4, CPSF6, CPSF7, CPT2, CRABP2, CRACD, CRADD, CRAMP1, CRCP, CREB1, CREB3L1, CREB3L2, CREB3L4, CREB5, CREBBP, CREBL2,
CREBRF, CREBZF, CREM, CRIP2, CRIPT, CRK, CRKL, CRP, CRPPA, CRTC1, CRTC2, CRTC3, CRX, CRY1, CRYAA, CRYBB2, CRYBG1, CRYBG2, CRYL1, CRYZL1, CSDC2, CSE1L, CSNK1E, CSNK2A1, CSNK2A3,
CSNK2B, CSRNP1, CSRNP3, CSRP3, CSTA, CSTF1, CSTF2, CSTF2T, CSTF3, CT45A1, CT45A10, CT45A2, CT45A3, CT45A5, CT45A6, CT45A7, CT45A8, CT45A9, CTAG2, CTBP1, CTBP2, CTC1, CTCF, CTCFL, CTDP1,
CTDSP1, CTDSP2, CTDSPL, CTDSPL2, CTHRC1, CTNNBIP1, CTNNBL1, CTNND2, CTR9, CTSV, CTXN1, CUEDC2, CUL1, CUL2, CUL3, CUL4A, CUL4B, CUTC, CUX1, CWC27, CWF19L1, CXADR, CXorf58, CXXC1, CXXC4,
CXXC5, CYB5R2, CYB5R5, CYLD, CYP20A1, CYP2B6, CYP2U1, CYRIA, CYRIB, CYTH3, CYTIP, CYYR1, DAAM2, DACH1, DACH2, DACT1, DACT3, DAG1, DAGLB, DALRD3, DAP, DAP3, DAPK3, DAPL1, DARS2,
DAXX, DAZAP1, DBF4, DBF4B, DBNDD2, DBR1, DBX2, DCAF1, DCAF11, DCAF13, DCAF17, DCAF4, DCAF6, DCAF7, DCAF8, DCAKD, DCANP1, DCK, DCLK1, DCLRE1A, DCLRE1B, DCLRE1C, DCP2, DCPH1, DCPS,
DCTD, DCTN4, DCTN5, DCTPP1, DCUN1D1, DCUN1D3, DCUN1D4, DCUN1D5, DDA1, DDB1, DDB2, DDI2, DDIT3, DDIT4L, DDN, DDR1, DDX1, DDX11, DDX19A, DDX19B, DDX20, DDX21, DDX23, DDX25, DDX4,
DDX41, DDX5, DDX51, DDX52, DDX53, DDX54, DDX55, DDX59, DEAF1, DEDD, DEDD2, DEF6, DEF8, DEGS2, DEK, DELE1, DENND1C, DENND2B, DENND2C, DENND2D, DENND4A, DENND4B, DEPDC1, DEPDC1B, DEPDC7,
DEPTOR, DERA, DERPC, DET1, DFFB, DGCR8, DGKA, DGKB, DGKE, DHDH, DHODH, DHPS, DHRS1, DHRS12, DHRS2, DHRS7, DHX16, DHX34, DHX35, DHX36, DHX38, DHX40, DHX58, DHX8, DHX9,
DIDO1, DIMT1, DIO2, DIP2A, DIP2C, DIPK1A, DIPK1B, DIRAS1, DIS3, DISP2, DISP3, DKC1, DLD, DLG3, DLG4, DLGAP4, DLK2, DLL3, DLST, DLX1, DLX3, DLX4, DLX5, DMAC2L, DMAP1,
DMC1, DMKN, DMRT2, DMRTA2, DMRTC1, DMRTC1B, DMTF1, DNAAF6, DNAJB1, DNAJB4, DNAJB5, DNAJB6, DNAJB7, DNAJC17, DNAJC25, DNAJC28, DNAJC6, DNAJC7, DNAJC8, DNAJC9, DNAL1, DNAL4, DNALI1, DND1, DNLZ,
DNMBP, DNMT1, DNMT3A, DNMT3B, DNPH1, DNTT, DNTTIP1, DNTTIP2, DOC2A, DOCK1, DOCK10, DOHH, DOK3, DOK7, DOLK, DONSON, DOP1A, DOP1B, DOT1L, DPCD, DPEP1, DPF1, DPF2, DPF3, DPH1,
DPH3, DPH6, DPPA2, DPPA4, DPY19L2, DPY30, DPYSL5, DR1, DRC1, DRG1, DRG2, DRGX, DRICH1, DROSHA, DSCC1, DSEL, DSN1, DST, DTL, DTNA, DTWD1, DTX1, DTX2, DTX3, DTX3L,
DUS3L, DUSP10, DUSP11, DUSP12, DUSP14, DUSP16, DUSP18, DUSP19, DUSP2, DUSP22, DUSP23, DUSP26, DUSP3, DUSP4, DUSP6, DUT, DUX4, DVL1, DVL2, DXO, DYNC1LI1, DYNC2H1, DYNC2I2, DYNLL1, DYNLL2,
DYRK1A, DYRK1B, DYRK2, DYRK3, DZIP1, DZIP1L, E2F1, E2F3, E2F4, E2F5, E2F6, E2F7, E2F8, E4F1, EAF1, EAPP, EARS2, EBF1, EBF2, EBF3, EBLN2, ECD, ECEL1, ECM1, ECPAS,
ECSCR, ECSIT, ECT2, ECT2L, EDARADD, EDC4, EDF1, EDRF1, EED, EEF1AKMT2, EEF1AKMT3, EEF1AKMT4, EEF1AKMT4-ECE2, EEF1D, EEF1E1, EEF2K, EEFSEC, EFCAB12, EFCAB13, EFCAB6, EFCC1, EFNB2, EFS, EFTUD2, EGLN2,
EGR1, EGR2, EGR3, EHF, EHMT1, EHMT2, EID1, EID2, EID3, EIF1AD, EIF2AK1, EIF2AK3, EIF2B2, EIF3A, EIF3B, EIF3L, EIF4A3, EIF4E, EIF4EBP1, EIF4EBP2, EIF4H, EIF5A, EIF6, EIPR1, ELAC1,
ELAC2, ELAVL1, ELAVL2, ELAVL4, ELF1, ELF2, ELF3, ELF4, ELF5, ELFN1, ELFN2, ELK1, ELK3, ELK4, ELL, ELL2, ELL3, ELMOD1, ELMOD2, ELOA2, ELP1, ELP2, ELP4, ELP5, ELP6,
EMC6, EME1, EMG1, EMP2, EMSY, EMX2, EN1, EN2, ENOPH1, ENPP2, ENPP5, ENSA, ENSG00000144785, ENSG00000173867, ENSG00000254706, ENSG00000255639, ENSG00000255835, ENSG00000256500, ENSG00000260537, ENSG00000261832, ENSG00000264668, ENSG00000267179, ENSG00000268643, ENSG00000268870, ENSG00000269026,
ENSG00000269035, ENSG00000269547, ENSG00000270249, ENSG00000272772, ENSG00000272822, ENSG00000274944, ENSG00000280571, ENSG00000282278, ENSG00000282988, ENSG00000283321, ENSG00000283782, ENSG00000285130, ENSG00000285245, ENSG00000285526, ENSG00000285547, ENSG00000285708, ENSG00000285920, ENSG00000285947, ENSG00000285982, ENSG00000286235, ENSG00000288000, ENSG00000289258, ENSG00000289346, ENSG00000289700, ENSG00000290315,
ENSG00000290317, ENTPD7, ENTPD8, ENTREP2, ENTREP3, ENY2, EOGT, EOMES, EP300, EP400, EPAS1, EPB41L2, EPB41L4A, EPB42, EPC1, EPGN, EPHA3, EPHB2, EPHX3, EPM2A, EPN1, EPN3, EPOP, ERAP1, ERBB2,
ERCC1, ERCC2, ERCC3, ERCC4, ERCC5, ERCC6, ERCC6L, ERCC6L2, ERF, ERFL, ERG, ERGIC1, ERH, ERI2, ERI3, ERICH1, ERICH4, ERICH5, ERLN, ERP29, ERVFRD-1, ERVMER34-1, ESCO2, ESD, ESF1,
ESPL1, ESPNL, ESR1, ESR2, ESRP1, ESRP2, ESRRA, ESRRB, ESRRG, ESS2, ETAA1, ETFDH, ETNK1, ETNPPL, ETS1, ETS2, ETV1, ETV3, ETV3L, ETV5, ETV7, EVA1B, EVC, EVC2, EVI5L,
EVPLL, EVX1, EWSR1, EXO1, EXO5, EXOC3L2, EXOC6B, EXOSC1, EXOSC10, EXOSC2, EXOSC3, EXOSC4, EXOSC5, EXOSC8, EXOSC9, EXTL2, EYA1, EYA3, EYA4, EZH1, EZH2, EZHIP, FAAP100, FAAP20, FAAP24,
FABP1, FABP4, FABP7, FADD, FAF1, FAH, FAHD1, FAM107B, FAM110A, FAM111A, FAM111B, FAM114A1, FAM117A, FAM117B, FAM120B, FAM124A, FAM124B, FAM131B, FAM133A, FAM133B, FAM135A, FAM135B, FAM13B, FAM13C, FAM161A,
FAM161B, FAM168A, FAM171A1, FAM171B, FAM177A1, FAM181A, FAM186A, FAM186B, FAM193B, FAM199X, FAM204A, FAM20B, FAM20C, FAM217B, FAM219A, FAM219B, FAM222B, FAM227A, FAM228A, FAM229B, FAM234A, FAM240C, FAM241B, FAM32A, FAM3A,
FAM47E, FAM47E-STBD1, FAM50A, FAM50B, FAM53A, FAM76A, FAM76B, FAM78A, FAM81A, FAM89A, FAM90A1, FAM90A10, FAM90A11, FAM90A12, FAM90A13, FAM90A14, FAM90A15, FAM90A16, FAM90A17, FAM90A18, FAM90A19, FAM90A20, FAM90A22, FAM90A23, FAM90A24,
FAM90A26, FAM90A3, FAM90A5, FAM90A7, FAM90A8, FAM90A9, FAM91A1, FAM9B, FAN1, FANCA, FANCC, FANCD2, FANCE, FANCF, FANCI, FANCM, FANK1, FARSB, FASTKD1, FASTKD3, FAXC, FBL, FBLL1, FBN2, FBRS,
FBRSL1, FBXL17, FBXL18, FBXL19, FBXL2, FBXL6, FBXO10, FBXO11, FBXO16, FBXO2, FBXO27, FBXO28, FBXO3, FBXO31, FBXO32, FBXO33, FBXO36, FBXO38, FBXO4, FBXO41, FBXO42, FBXO44, FBXO45, FBXO46, FBXO5,
FBXO7, FBXO8, FBXW10, FBXW10B, FBXW11, FBXW2, FBXW7, FCF1, FCHO1, FCHSD1, FCMR, FDPS, FDXACB1, FEM1A, FEM1B, FEM1C, FEN1, FERMT2, FES, FEZF1, FEZF2, FGD3, FGF1, FGF12, FGF2,
FGF7, FGFR2, FGGY, FHAD1, FHIP2B, FHL3, FICD, FIP1L1, FIRRM, FIZ1, FKBP14, FKBP4, FKBP5, FKBPL, FKRP, FLI1, FLII, FLYWCH1, FLYWCH2, FMC1-LUC7L2, FMN1, FN3KRP, FNBP4, FNDC11, FNDC3A,
FNDC4, FNDC7, FOS, FOSB, FOSL1, FOSL2, FOXA1, FOXA2, FOXA3, FOXB1, FOXC1, FOXC2, FOXD4, FOXD4L1, FOXD4L3, FOXD4L4, FOXD4L5, FOXD4L6, FOXF1, FOXF2, FOXJ2, FOXJ3, FOXK1, FOXK2, FOXL2,
FOXM1, FOXN2, FOXN3, FOXN4, FOXO1, FOXO3, FOXP1, FOXP2, FOXP3, FOXP4, FOXQ1, FOXR1, FOXR2, FOXS1, FPR1, FRAT2, FRK, FRMD4A, FRMD4B, FRMD7, FRMD8, FSBP, FSIP1, FSTL3, FUBP1,
FUBP3, FURIN, FUS, FUT8, FUT9, FXYD1, FXYD3, FXYD6, FYB1, FYRD1, FYTTD1, FZD10, FZD2, FZD3, FZD4, FZR1, GAB3, GABARAPL2, GABPA, GABPB1, GABPB2, GABRA1, GABRA2, GABRA3, GABRA5,
GADD45B, GAL3ST1, GAL3ST4, GALK2, GALM, GALNT10, GALNT12, GALNT14, GALNT17, GALNT6, GALNT7, GAPDHS, GAR1, GAREM1, GARIN1A, GARIN1B, GARNL3, GARRE1, GAS2, GASK1B, GATA1, GATA2, GATA3, GATA5, GATA6,
GATAD1, GATAD2A, GATAD2B, GATD1, GBA2, GBP2, GBX2, GCAT, GCC2, GCFC2, GCH1, GCHFR, GCKR, GCLC, GCLM, GCNA, GCNT4, GCOM1, GDA, GDE1, GDF6, GDNF, GDPD3, GEMIN2, GEMIN6,
GEMIN7, GEMIN8, GEN1, GET3, GET4, GFI1B, GFM1, GFM2, GFOD1, GFOD2, GFPT1, GFRA1, GFRAL, GFUS, GGA1, GGPS1, GGT7, GID8, GIMAP2, GIN1, GINS1, GINS2, GINS3, GINS4, GIPC1,
GIPC2, GIPC3, GJA1, GJC1, GK5, GLB1L2, GLDC, GLI1, GLI2, GLI3, GLI4, GLIPR1, GLIS1, GLIS2, GLIS3, GLMN, GLO1, GLRX2, GLTPD2, GLYR1, GMEB1, GMEB2, GMFB, GMFG, GMIP,
GMNN, GMPPA, GMPR2, GNAI1, GNAI2, GNAI3, GNAS, GNL3L, GOLGA3, GOLGA4, GOLGA6A, GOLGA6B, GOLGA6C, GOLGA6D, GOLT1B, GON4L, GON7, GORAB, GOSR2, GP9, GPALPP1, GPATCH1, GPATCH11, GPATCH2L, GPATCH3,
GPATCH4, GPBP1L1, GPC4, GPC5, GPCPD1, GPER1, GPKOW, GPN1, GPR107, GPR137, GPR143, GPR180, GPR183, GPR27, GPR37L1, GPR50, GPR63, GPR87, GPRASP2, GPRASP3, GPRC5B, GPRC5C, GPRIN3, GPS1, GPS2,
GPSM1, GPX4, GRAMD2B, GRAP2, GRB14, GRHL1, GRHL2, GRHL3, GRHPR, GRIK5, GRIN2B, GRK3, GRPEL1, GRWD1, GSC, GSDMA, GSDMB, GSDMD, GSE1, GSK3A, GSK3B, GSS, GSTCD, GSTO2, GSTT2,
GSTT2B, GSTZ1, GSX1, GTF2A1, GTF2A1L, GTF2A2, GTF2B, GTF2E1, GTF2E2, GTF2F1, GTF2F2, GTF2H1, GTF2H3, GTF2I, GTF2IRD1, GTF2IRD2, GTF2IRD2B, GTF3A, GTF3C1, GTF3C2, GTF3C3, GTF3C4, GTF3C5, GTF3C6, GTPBP6,
GTSE1, GTSF1, GUCA1B, GUCD1, GUCY1A1, GUF1, GVQW3, GXYLT2, GYG2, GYPA, GZF1, H1-0, H1-1, H1-10, H1-2, H1-5, H2AC1, H2AC11, H2AC12, H2AC13, H2AC14, H2AC15, H2AC16, H2AC17, H2AC18,
H2AC19, H2AC20, H2AC21, H2AC25, H2AC4, H2AC6, H2AC7, H2AC8, H2AJ, H2AX, H2AZ1, H2BC10, H2BC11, H2BC12, H2BC12L, H2BC13, H2BC14, H2BC15, H2BC17, H2BC18, H2BC21, H2BC26, H2BC3, H2BC4, H2BC5,
H2BC6, H2BC7, H2BC8, H2BC9, H3-3A, H3-3B, H3-4, H3-5, H3-7, H3C1, H3C10, H3C11, H3C12, H3C13, H3C14, H3C15, H3C2, H3C3, H3C4, H3C6, H3C7, H3C8, H3Y1, H3Y2, H4C16,
HACL1, HAND1, HAND2, HAPSTR1, HAS1, HASPIN, HAT1, HAUS2, HBZ, HCFC1, HCFC1R1, HCFC2, HCRTR2, HDAC1, HDAC10, HDAC11, HDAC2, HDAC3, HDAC4, HDAC6, HDAC9, HDDC2, HDDC3, HDGF, HDGFL1,
HDGFL2, HDGFL3, HDIP1, HEATR3, HEATR5B, HEBP1, HECTD1, HECTD2, HECTD4, HELB, HELLS, HELQ, HEMGN, HEMK2, HEPACAM2, HERC6, HES1, HES3, HES4, HES5, HES7, HESX1, HEXIM1, HEXIM2, HEY1,
HFE, HGH1, HHEX, HHIP, HIC2, HIF1A, HIF1AN, HIF3A, HIGD1A, HIKESHI, HILPDA, HINT1, HIPK1, HIPK2, HIRA, HIRIP3, HIVEP1, HIVEP2, HIVEP3, HJURP, HLA-DPB1, HLF, HLTF, HLX, HMBOX1,
HMCES, HMG20A, HMG20B, HMGA1, HMGA2, HMGB1, HMGB1P1, HMGB2, HMGB3, HMGCS1, HMGN1, HMGN2, HMGN3, HMGN4, HMGN5, HMGXB4, HMX3, HNF1A, HNF1B, HNF4A, HNF4G, HNMT, HNRNPA0, HNRNPA1, HNRNPA1L2,
HNRNPA1L3, HNRNPA2B1, HNRNPA3, HNRNPAB, HNRNPC, HNRNPCL1, HNRNPCL2, HNRNPCL3, HNRNPCL4, HNRNPD, HNRNPDL, HNRNPF, HNRNPH1, HNRNPH2, HNRNPH3, HNRNPK, HNRNPL, HNRNPLL, HNRNPM, HNRNPR, HNRNPU, HNRNPUL1, HNRNPUL2, HOMEZ, HORMAD1,
HORMAD2, HOXA10, HOXA11, HOXA13, HOXA2, HOXA3, HOXA6, HOXA7, HOXA9, HOXB1, HOXB13, HOXB2, HOXB3, HOXB4, HOXB5, HOXB6, HOXB7, HOXB8, HOXB9, HOXC10, HOXC11, HOXC4, HOXC5, HOXC6, HOXC8,
HOXC9, HOXD1, HOXD10, HOXD11, HOXD13, HOXD3, HOXD4, HOXD9, HPDL, HPGD, HPGDS, HPSE, HR, HRAS, HRCT1, HROB, HS6ST1, HS6ST3, HSBP1L1, HSCB, HSD17B6, HSF1, HSF2, HSF2BP, HSF5,
HSFX1, HSFX2, HSFY1, HSFY2, HSP90AA1, HSPA12B, HSPA4, HSPB2, HSPB7, HSPB8, HSPB9, HSPH1, HTATSF1, HTR2B, HTR7, HTT, HUNK, HUS1, HUS1B, HUWE1, HYCC2, HYDIN, HYKK, HYPK, IAH1,
IARS1, IBSP, IBTK, ICAM3, ICE1, ICE2, ID1, ID2, ID3, ID4, IER2, IER5, IER5L, IFFO2, IFI16, IFI35, IFI44, IFI44L, IFITM2, IFNGR2, IFRD2, IFT140, IFT38, IFT54, IFT56,
IFT70A, IFT70B, IGDCC3, IGDCC4, IGFBPL1, IGFL2, IGFLR1, IGHMBP2, IGSF11, IGSF23, IGSF3, IHO1, IKZF1, IKZF2, IKZF3, IKZF4, IKZF5, IL13RA2, IL15, IL17RA, IL17RD, IL18, IL1R1, IL1RN, IL2RG,
IL33, IL36G, IL37, IL4R, ILF2, ILF3, ILK, IMP3, IMPA2, IMPACT, INAVA, INCA1, INCENP, ING1, ING2, ING3, ING4, INIP, INKA1, INKA2, INO80, INO80B, INO80C, INO80E, INPP4A,
INPP5E, INS-IGF2, INSM2, INSYN1, INTS1, INTS10, INTS11, INTS12, INTS13, INTS14, INTS15, INTS3, INTS5, INTS6, INTS8, INTS9, IP6K1, IP6K2, IP6K3, IPMK, IPO11, IPO5, IPO7, IPO8, IPO9,
IQCB1, IQCE, IQGAP3, IQSEC1, IQSEC3, IQUB, IRAK1, IRF1, IRF2, IRF2BP1, IRF2BP2, IRF2BPL, IRF4, IRF6, IRF7, IRF8, IRS1, IRX1, IRX2, IRX3, IRX4, IRX6, ISG20L2, ISL1, ISM2,
ISX, ISYNA1, ITCH, ITGA9, ITGB1BP1, ITGB3, ITGB3BP, ITGB6, ITPA, ITPKB, ITPR2, ITPRID1, ITPRID2, ITSN1, IVD, IWS1, JADE1, JADE2, JADE3, JAK2, JAM2, JAML, JARID2, JAZF1, JDP2,
JHY, JKAMP, JMJD1C, JMJD6, JMY, JPH1, JPH3, JPT1, JRK, JRKL, JUN, JUNB, JUND, KALRN, KANK2, KANSL1, KANSL2, KANSL3, KAT2B, KAT5, KAT6B, KAT7, KAT8, KATNA1, KATNAL2,
KATNBL1, KATNIP, KAZN, KBTBD2, KBTBD4, KCMF1, KCNAB1, KCNC1, KCND1, KCNF1, KCNG4, KCNH5, KCNJ12, KCNJ18, KCNK17, KCNK5, KCNMB3, KCNN2, KCNS1, KCNT1, KCTD1, KCTD10, KCTD11, KCTD13, KCTD14,
KCTD15, KCTD9, KDM1A, KDM1B, KDM2A, KDM2B, KDM3A, KDM3B, KDM4A, KDM4B, KDM4C, KDM4D, KDM5B, KDM5C, KDM6A, KDM7A, KDM8, KEAP1, KEL, KHDC4, KHDRBS1, KHDRBS3, KHNYN, KHSRP, KIAA0040,
KIAA0408, KIAA0930, KIAA1143, KIAA1191, KIAA1217, KIAA1549L, KIAA1586, KIDINS220, KIF12, KIF17, KIF18B, KIF1C, KIF20A, KIF20B, KIF23, KIF26A, KIF2A, KIF2C, KIF3A, KIF3B, KIF4A, KIF4B, KIF5A, KIF6, KIFAP3,
KIFC2, KIN, KLC1, KLC2, KLC3, KLF1, KLF11, KLF12, KLF15, KLF16, KLF2, KLF3, KLF4, KLF5, KLF6, KLF7, KLF8, KLF9, KLHDC10, KLHDC2, KLHDC3, KLHDC8A, KLHDC9, KLHL11, KLHL17,
KLHL18, KLHL2, KLHL23, KLHL25, KLHL32, KLHL35, KLHL38, KLHL41, KLHL7, KLHL8, KLK6, KLLN, KLRB1, KLRG2, KMT2A, KMT2B, KMT2C, KMT2D, KMT2E, KMT5A, KMT5B, KMT5C, KNL1, KPNA1, KPNA2,
KPNA3, KPNA4, KPNA6, KPNB1, KPTN, KRABD1, KRABD2, KRABD3, KRABD4, KRABD5, KRR1, KRT15, KRTCAP3, KY, KYNU, L1CAM, L3MBTL1, L3MBTL2, L3MBTL3, L3MBTL4, LACTB2, LAGE3, LAMTOR2, LANCL2, LARP1,
LARP7, LAS1L, LBHD1, LBX1, LBX2, LCA5L, LCAT, LCMT1, LCOR, LCORL, LDB1, LDB2, LDB3, LDLRAD1, LDOC1, LEF1, LEKR1, LENG1, LENG8, LEO1, LETM2, LETMD1, LEUTX, LGALS13, LGALS14,
LGALS2, LGALS3, LGALSL, LGMN, LGR5, LGR6, LGSN, LHFPL4, LHX1, LHX2, LHX5, LHX6, LHX8, LHX9, LIAS, LIG1, LIG3, LIG4, LIMD1, LIMD2, LIMK2, LIN28B, LIN37, LIN9, LINGO2,
LINS1, LIPA, LITAF, LKAAEAR1, LMBRD2, LMCD1, LMNTD1, LMO2, LMO4, LMTK3, LMX1A, LMX1B, LNPK, LONP1, LONRF2, LONRF3, LOXL2, LRATD1, LRATD2, LRCH4, LRIF1, LRIG2, LRIT3, LRMDA, LRP10,
LRP4, LRR1, LRRC10B, LRRC14, LRRC14B, LRRC2, LRRC20, LRRC27, LRRC28, LRRC31, LRRC32, LRRC41, LRRC42, LRRC58, LRRC61, LRRC7, LRRC75A, LRRC75B, LRRC9, LRRIQ3, LRRK2, LRRN3, LRRN4CL, LRWD1, LSG1,
LSM10, LSM11, LSM2, LSM3, LSM8, LTA4H, LTB4R2, LTC4S, LTO1, LTV1, LUC7L, LUC7L2, LURAP1L, LUZP2, LXN, LY6K, LYAR, LYL1, LYPD1, LYPD5, LYPLA1, LYPLA2, LYRM1, LYSMD1, LYST,
LYZ, LZIC, LZTR1, MAB21L1, MAB21L2, MAB21L3, MAB21L4, MACIR, MACROD1, MACROD2, MACROH2A1, MACROH2A2, MAD1L1, MAD2L1, MAD2L1BP, MAD2L2, MAEA, MAF, MAF1, MAFB, MAFF, MAFK, MAGEA10, MAGEA11, MAGEA9,
MAGEA9B, MAGEB16, MAGEB17, MAGEC1, MAGEC2, MAGED2, MAGI1, MAGIX, MAGOH, MAK, MAMDC4, MAML1, MAML2, MAMLD1, MAN1C1, MAN2B1, MANBAL, MAP1S, MAP2K3, MAP2K4, MAP2K6, MAP3K10, MAP3K12, MAP3K13, MAP3K14,
MAP3K2, MAP3K3, MAP3K6, MAP3K7CL, MAP3K9, MAP7D2, MAP7D3, MAPDA, MAPK1, MAPK10, MAPK13, MAPK15, MAPK1IP1L, MAPK3, MAPK4, MAPK7, MAPK8, MAPKAP1, MAPKAPK2, MAPKAPK3, MAPKAPK5, MAPKBP1, MARCKS, MARK2, MAS1L,
MASP1, MAST4, MASTL, MAT1A, MAT2A, MATCAP1, MATCAP2, MATR3, MAU2, MAX, MAZ, MBD1, MBD2, MBD3, MBD3L2, MBD3L2B, MBD3L3, MBD3L4, MBD3L5, MBD5, MBD6, MBIP, MBLAC2, MBNL1, MBNL2,
MBNL3, MBTD1, MBTPS2, MCC, MCF2, MCHR2, MCIDAS, MCM10, MCM2, MCM3, MCM3AP, MCM4, MCM5, MCM6, MCM7, MCM8, MCM9, MCMBP, MCRS1, MCTP2, MDC1, MDFI, MDFIC, MDM2, MDM4,
MDN1, MDP1, ME1, MEA1, MEAF6, MEAK7, MECP2, MED1, MED10, MED11, MED12, MED13, MED13L, MED14, MED15, MED18, MED19, MED21, MED22, MED23, MED25, MED26, MED27, MED28, MED29,
MED30, MED31, MED4, MED6, MED8, MED9, MEF2A, MEF2B, MEF2C, MEF2D, MEGF9, MEIOSIN, MEIS1, MEIS2, MEIS3, MEN1, MEOX1, MEPCE, MESP1, METAP1, METRN, METTL1, METTL14, METTL16, METTL17,
METTL18, METTL21A, METTL22, METTL3, METTL9, MEX3B, MFAP1, MFAP3, MFAP3L, MFHAS1, MFSD6, MFSD8, MGA, MGAT4B, MGAT5B, MGMT, MGST3, MICAL1, MICAL2, MICAL3, MICB, MICOS13, MICU2, MIDEAS, MIDN,
MIER1, MIER2, MIER3, MIF, MIIP, MIMS1, MINDY1, MINDY2, MINDY3, MIOS, MIS18A, MIXL1, MKI67, MKNK1, MKNK2, MKRN1, MKRN2, MKRN3, MKS1, MKX, MLF1, MLF2, MLH1, MLH3, MLIP,
MLLT1, MLLT10, MLLT11, MLLT3, MLLT6, MLST8, MLX, MLXIPL, MMACHC, MMP15, MMP7, MMS19, MMS22L, MN1, MNAT1, MNDA, MNMIP1, MNS1, MNT, MNX1, MOAP1, MOB1A, MOB1B, MOB2, MOCS2,
MON2, MORC2, MORC3, MORC4, MORF4L2, MORN1, MORN2, MORN3, MOSPD1, MPG, MPHOSPH6, MPHOSPH8, MPHOSPH9, MPIG6B, MPLKIP, MPND, MPO, MPP3, MPP7, MPPE1, MRE11, MRFAP1, MRGBP, MRGPRF, MRI1,
MROH1, MROH6, MROH8, MRPL15, MRPL2, MRPL21, MRPL43, MRPL44, MRPL46, MRPL52, MRPL58, MRTFA, MRTO4, MS4A14, MSANTD1, MSANTD3, MSANTD4, MSC, MSH2, MSH4, MSH6, MSI1, MSL1, MSL2, MSL3,
MSRA, MSRB1, MSX1, MT1E, MTA1, MTA2, MTA3, MTAP, MTBP, MTCL3, MTCP1, MTF1, MTF2, MTFMT, MTHFSD, MTIF3, MTMR10, MTMR3, MTMR7, MTO1, MTPAP, MTREX, MTRFR, MTRR, MUC20,
MUL1, MUS81, MUTYH, MXD1, MXD3, MXI1, MYB, MYBL1, MYBL2, MYBPH, MYC, MYCBP, MYCBP2, MYCL, MYCN, MYCT1, MYEF2, MYEOV, MYF5, MYF6, MYG1, MYH14, MYL5, MYLK3, MYNN
